# Lymphoma Non-Hodgkin

Organism: Homo sapiens
Source: miEAA, MNDR precursor

microRNAs (12):
- hsa-mir-1184-1
- hsa-mir-124-2
- hsa-mir-124-3
- hsa-mir-151a
- hsa-mir-1972-1
- hsa-mir-203a
- hsa-mir-371a
- hsa-mir-451a
- hsa-mir-486-1
- hsa-mir-509-1
- hsa-mir-663a
- hsa-mir-664a
